Organism: Homo sapiens
Source: miEAA, NPInter precursor

microRNAs (2):
hsa-mir-24-1, hsa-mir-30c-1

microRNA set: GRHPR
